intermediate stratum of SePal
Mus musculus, Enrichr library Allen Brain Atlas

Set type: genes expressed above or below the brain average in a brain structure
Resource: http://www.brain-map.org/

Up-regulated or higher (301):
Acsl5, Actn1, Acy1, Adam12, Adamts18, Adcy5, Adora2a, Agbl2, Akap1, Alcam, Hap1, Apex2, Arhgap28, Arpc1a, Arx, ATP5J2-PTCD1, Atxn1, Baiap2, Bbs10, Bcl11b, Bhlhb9, C11ORF96, C14ORF80, C20ORF195, C20ORF27,
C2cd2l, C2ORF44, C4ORF29, Ca1, Ca11, Ca12, Hpca, Cacna1e, Cacna2d3, Carhsp1, Cartpt, Cbr3, Ccdc6, Cd1d1, Cd79b, Cdc42ep3, Cdhr3, Cdo1, Cebpe, Cfap70, Cftr, Chmp1b, Chmp2a, Chn2, Chrm1,
Chrm4, Chrna2, Clec4d, Clip4, Cntnap2, Col6a1, Cpne5, Cpsf3, Crabp1, Crisp2, Crybg3, Crym, CYP3A7, Cyria, Dbr1, Dcx, Ddx5, Dgat2, Dgkb, Dlx6, Dock10, Dpy19l3, Drd1, Drd2, Drd3,
Dzip1l, Ebf4, Efhc2, Elmo1, Elmod1, Erlin1, Ets2, Evpl, Ezr, Fam110b, Fam114a2, Fgf6, Filip1, Flrt3, Flt3l, Foxm1, Gabrg3, Gad1, Gad2, Galnt13, Glt6d1, Gnal, Gnb4, Gng7, Gpank1,
Gpr149, Gpr6, Gpr83, Gpr88, Gprin3, Grm3, Grm7, Gucy1a1, H2az2, Hirip3, Hmgn1, Hoxa10, Htr1b, Hyal2, Ift74, Igfbpl1, Inf2, Isl1, Itgb1bp1, Ivns1abp, Jph4, Kazn, Kcna4, Kcna5, Kcnab1,
Kcnip2, Kcnj2, Kcnq5, Kdm5a, KIAA1211L, Kiss1r, Klhl29, Klhl7, Krt15, Lca5, Lhx6, Lhx9, Lin7a, Lingo3, LOC646862, Lpl, Lratd1, Lrrn3, Lypd1, Man1a, Map2k1, Map6d1, Mbip, Mccc2, Mchr1,
Med16, Meis2, MGC50722, Mn1, Morn1, Mrtfa, Neto1, Nlrc5, Npas2, Npy2r, Nr2c1, Nrg2, Nt5dc1, Ntn1, Ntrk1, Nts, Nup93, Oprk1, OR1I1, Or5a1, Osbpl8, Otof, Pard3, Pbx3, Pcdh8,
Pcdhga10, Pcdhga9, Pde10a, Pde7b, Pdyn, Peg10, Peli1, Penk, Pgpep1l, Phka1, Phlda1, Pik3cg, Pitpnm2, Piwil2, Pla2g3, Plaa, Plcl2, Plk2, Pnma2, Pou3f4, Ppp1r1b, Ppp1r2, Ppp1r9a, Ppp3ca, Prkar2b,
Prkch, Prkd1, Prkg1, Prpf38b, Psapl1, Ptpn5, Pttg1ip, Rab40b, Rap2b, Rarb, Rasd2, Rem2, Rgs2, Rgs20, Rgs9, Rgs9bp, Ric8b, Ripor2, Rnasel, Robo1, Rps6ka2, Rps6ka4, Rps6ka5, Rragd, Rxrg,
S100pbp, Samd12, Serpina9, Serpinb2, Sertad4, Sesn3, Sgcz, Sh2d5, Shisa9, Shkbp1, Sigirr, Sipa1l1, Slc17a8, Slc26a3, Slc35d3, Slc39a2, Slmap, Smpd3, Sntg2, Snx25, Sowaha, Sox8, Spag11b, Spata13, Spock3,
Srd5a2, Srsf7, Ssbp4, St8sia3, Stard5, Stk26, Strn, Styxl2, Sytl5, Taar5, Taar9, Tac1, Tacr1, Tbc1d10c, Tbc1d16, Tbc1d8, Tbxa2r, Tcerg1l, Tesc, Tial1, Tiam2, Tifa, Tmed1, Tmem131l, Tmem88,
Tmod1, Tmtc2, Tmtc4, Tomm70a, Top2a, Tox4, Traip, Trerf1, Trhr, Trim59, Trip6, Tsc22d1, Tyro3, Unc79, Upb1, Usp50, Wfdc9, Wfs1, Wnt16, Wnt2, Zbtb20, Zdbf2, Zfyve21, Zmym3, ZNF595,
Zswim6

Down-regulated or lower (300):
A1bg Acaca Adamtsl2 Adcyap1 Adipor2 Adora1 Adprhl1 Agap3 Aifm3 Ak8 Aldh7a1 Alg1 Allc Angpt1 Ankrd16 Ankrd34c Ap3m1 Apba1 Arap1 Arfip1 Ascc3 Atmin Atp13a2 Atp1a4 Atp8a2
Bend6 C10ORF88 C12ORF66 C2cd2 C2ORF72 C5ar1 C6ORF106 C7ORF55 Cacybp Carmil2 Cars1 Cbx8 Cda Cdan1 Cdh26 Cdk14 Cdr2 Cds2 Chek2 CLEC18B Clk3 Cmtm3 Coq3 Cpeb1 Cps1
Cpxcr1 Crisp1 Crybb2 Crygc Csnk1d Csnk1g3 Cstb Ctif Cubn Cxcl3 Dapk3 Dars1 Ddx56 Dhx29 Dhx37 Dok4 Dok7 Drg2 Dscam Dync1i1 Edem3 Efr3a Eif2b3 Emb Eml2
Eml4 Ephb2 Ephb3 Ercc3 Etnk2 Exog Exosc4 Fads3 Fam8a1 Fanci Fbxo16 Fbxo27 Foxi1 Foxo4 Foxr2 Frmpd1 Fsd1l G6pc3 Gal3st4 Gale Galnt9 Gas6 Gfap Ghsr Glb1
Gnas Gng3 Gns Golt1a Gon4l Gpn1 Gpr137 Gpr84 Greb1 Grm8 Hax1 Hdac1 Hdac7 Hecw1 Hes2 Htra2 Igfbp5 Iho1 Ing3 Inpp5e Itga1 Kcnj3 Kcnn1 Kdm4c KIAA1522
Kif13b Klc2 Klhl26 Kpna1 Krt27 Lamp1 Lax1 Ldhd Lepr Lig3 Lim2 Limk1 Lman2 LOC102723899 Lrrcc1 Lrrn4cl Lsamp Ltbp3 M6pr Magee2 Map2k2 Mapk13 Mapkapk2 Marchf8 Mast1
Mastl Mcm9 Mepe Mfsd6 Mid1 Minpp1 Mipol1 Mmaa Mpdz Mpp4 Mreg Mrpl47 Mrpl52 Mrps18c Mrps2 Mrps34 Msl1 Mtch2 Mybpc1 Myo7a Myof Naa20 Nek3 Nfic Nhlrc1
Nmnat1 Nmu Nol10 Nop10 Npbwr1 Nrn1 Nsdhl Nxph4 Optn Or52l1 Otor P4ha2 Pakap Pappa2 Pard6a Pars2 Pdgfa Pdia4 Pdk3 Pepd Pias3 Pklr Pla2g7 Plcb4 Plcz1
Plg Pnpla3 Pnpt1 Poglut1 Polr1c Polr2a Polr3k Pomp Pon2 Pparg Prdx4 Prkaa1 Prss58 Tns1 Rab11a Rab11fip5 Rab38 Rab43 Rac3 Rbfa Rbm8a Recql4 Rgs3 Rnaseh1 Rnf213
Rora Rtel1 Rusc2 Rwdd1 Sack1e Sack1h Scel Sec24b Septin7 SERPINA3 Sh2b2 Sh3gl2 Shox2 Slc17a3 Slc22a4 Slc2a6 Slc38a12 Snap91 Snrnp25 Soat2 Spa17 Spns2 Sri Srp19 Srpra
St3gal3 St3gal6 Stard10 Stk39 Stxbp1 Taf12 Tas1r2 Tbc1d1 Tbc1d25 Tcaf2 Tdp2 Tdrd9 Tgif1 Tigd5 Tle6 Tlr1 Tmem150c Tmem216 Tns2 Tomm22 Traf2 Tsc22d4 Tsen2 Tspan6 Ttll5
Ttll7 Tulp4 Tymp Uba3 Ubap1 Ubxn11 Usp8 Vamp1 Vps13a Vps36 Wwox Xpo4 Yeats2 Yeats4 Ypel4 Zbtb4 Zcchc2 Zfp512 Zfp609 Zic3 Zkscan6 Zmat2 ZNF35 ZNF665 Zyx
